# Ion influx efflux at host-pathogen interface

Organism: Rattus norvegicus
Source: Reactome, Enrichment Map gene sets
Note: members projected from human orthologs

Genes (4):
Atox1, Atp7a, Pdzd11, Slc11a1

Identifier: R-RNO-6803544.1
